(3R)-hydroxyacyl-[acyl-carrier-protein] dehydratase activity
Candidozyma auris, Gene Ontology annotations

Catalysis of the reaction: a (3R)-hydroxyacyl-[acyl-carrier-protein] = a (2E)-enoyl-[acyl-carrier-protein] + H2O.

Identifier: GO:0019171
Synonyms: 3-hydroxyacyl-[acyl-carrier protein] dehydratase activity; 3-hydroxyacyl-ACP dehydratase activity
Parent terms: is a hydro-lyase activity
Aspect: molecular function
Evidence codes: IEA electronic annotation

Genes annotated directly (1):
- B9J08_001296: enables, IEA
